BHLHA15 (basic helix-loop-helix family member a15)
Homo sapiens, ChEA3 tissue library, lymphatic

Content: genes co-expressed with the factor in samples of this tissue

Co-expressed genes (300):
LIMCH1, RPL35P6, DHCR24, RP11-673D15.7, RP11-108A14.2, ENDOD1, SLC45A3, RP11-572H4.1, RP11-346C16.6, IGHG2, RP11-700F16.2, ABHD2, ACSL3, RPL12P20, CTD-2265D6.2, RP11-599B13.9, COX6CP15, RNF225, ATG12P2, PGM3, ACACA, KLK3, UGT2B28, SORD, KLK2,
TRIM49D1, HES6, KLK4, SPDEF, CYP4F27P, RP11-142C4.4, ABCC4, APPBP2, RP11-726G23.12, MIA3, TMPRSS2, CLDN8, MTMR9, TRIM53BP, MAGEA2B, KLKP1, C1orf116, TRIM49D2, MBOAT2, RP11-759A9.2, RP11-525G12.1, RP1-207H1.2, PGBD4P8, UGT2B24P, AMD1,
AC018865.11, CYP4F30P, PEX10, NCAPD3, FOXD4, RP11-140C18.2, PLPP6, RP11-15B17.2, OR8G3, TRIM53AP, CCNJP2, MTND3P2, CLDN12, AC067940.1, NKX3-1, ARHGAP42P1, CH17-262H11.1, GAGE13, UBE2V2P4, GNMT, ELOVL7, C9orf152, ZNF812P, TMEM125, ARHGAP42P2,
SRD5A1, TRGJP, SETD7, KB-1562D12.3, RP5-1100E15.4, KLF2P3, SYCE3, COX7B2, CALR4P, CLGN, RP11-299A16.1, RP11-26J3.4, BNIP3P36, POTEC, CXADRP2, CDC42EP3P1, ARFGEF3, SMS, CHPT1, FADS2, KRT8, RP11-566K19.8, DNASE2B, RP11-1315F8.2, CARTPT,
USP24P1, IGHG3, RP11-40A7.2, MAOA, ERGIC1, MPC2, MESP1, STYXL2, TRGJ1, TRGJ2, RHOU, SP9, RP11-566K19.11, GLYATL1P4, RP11-136F16.2, WSB2, ODC1, SHROOM3, FOXD4L5, CANT1, OR8B1P, RP11-648L3.1, RP11-341B24.3, OR8F1P, CFAP69,
RP11-98H4.1, COX7A2P1, RAB6D, OTUD7B, MAGEA12, LAMA3, CH17-38B12.4, OR5BP1P, GTF2IP3, CHRNA2, GPR158, IMPDH1P6, POTEI, CSPG5, SAR1B, HMGN1P12, SNX18P8, RP11-137L10.5, MAPK6, EPPK1, OR52E7P, ECI2, PLPP5, CTA-444M12.3, RAB6C-AS1,
SLC33A1, RP11-1084J3.3, HOMER2, RP11-241F15.3, OR52E4, PHF2P2, EDEM3, AC121251.1, TMEM52, OR52Q1P, MFN1, STX19, IGHV3OR16-16, IGHV1OR15-6, CREB3L4, STK39, AC124312.1, RP11-20I6.1, GAGE12F, GAGE12G, ZNF29P, NAT8B, CENPN, NAV3, RP3-340B19.5,
RP11-142C4.5, DBT, JPT2, IDH1, CYP2C19, ZNF728, RP11-241F15.10, KCNN2, AMACR, FASN, HERC3, FAR2P4, CLDN7, ZFYVE16, MAGEA3, PLA2G12A, UGT2B25P, POTEB, RP11-15J10.8, SLC35F2, RPL23AP40, RP11-844P9.4, UAP1, FOXD4L4, DBI,
MSMB, PLLP, VCY, VCY1B, GAGE12H, GLYATL1, RP11-185O21.1, RP11-32B5.2, GSR, STEAP1, SCD, RP11-533K9.3, CSAG1, ZNF519P2, EGF, POTEE, AFF4, BDP1, RP11-56P9.5, SNX18P2, ZNG1A, PSD3, ATP5F1AP10, CYB5A, FGD4,
EPB41L4B, IGHVIII-76-1, KLK15, CLTC, USP54, PHKB, TCAF1, GTF2IP6, CNDP2, IGHV4-55, AC006028.11, RP1-206D15.5, BNIP3P25, MTND2P11, AMELX, CDRT15P10, IGHG1, IGLV2-8, RP11-712B9.5, MNMIP1, AC133551.1, OR8D1, TAFA4, ZG16B, TP53TG3F,
TRIO, AC136896.2, PFKFB2, MYO6, RP11-440E5.1, RP11-163O19.10, SCAP, GLYATL1P1, DNAJC10, FAAH, TRIM36, MAGEA6, TPD52, IGF2R, KIF3B, RP11-419C19.1, DEGS1, FSHB, FOXO3, PLA2G4F, AC009237.2, LIFR, RDH11, OR5AO1P, RP11-34H11.6,
RP11-498E11.2, PTGER1, PALS1, RP11-1281K21.1, BNIP3P8, PRKAA1, OR10D3, SLC9D1, PDE10A, RP1-95L4.2, RWDD2A, ALDH6A1, SACK1A, DMXL1, PYCR1, SERP1, TIMM9P1, PGAM1P4, MALT1, RP11-708J19.3, AC142525.1, NEDD4L, TIGD6, AC003989.4, FBXO15
